clinical
Homo sapiens, Harmonizome dataset GeneRIF Biological Term Annotations

Set type: biological term
Association: gene-biological term associations from literature-supported statements describing functions of genes
Measurement: association by literature curation

Genes (2213):
A2M, AAAS, ABAT, ABCA3, ABCA4, ABCB1, ABCB4, ABCB5, ABCC1, ABCC2, ABCC3, ABCC6, ABCC8, ABCE1, ABCG2, ABHD5, ABL1, ACAD9, ACADM, ACADS, ACADVL, ACAT1, ACD, ACE, ACE2,
ACKR1, ACOT8, ACP1, ACP3, ACSL1, ACTA1, ACTA2, ACTN2, ACVR1, ACVRL1, ADA, ADA2, ADAM10, ADAM15, ADAM29, ADAM33, ADAM8, ADAM9, ADAMTS13, ADARB1, ADCY6, ADGRE5, ADIPOQ, ADM, ADNP,
ADORA3, ADPGK, ADRA1A, ADRA2A, ADRA2B, ADRA2C, ADRB1, ADRB2, ADRB3, ADSL, AFF2, AFP, AGAP2, AGER, AGL, AGR2, AGT, AGTR1, AGXT, AHSG, AIFM1, AIM2, AIP, AIRE, AKR1C3,
AKR1C4, AKT1, AKT2, AKTIP, ALB, ALCAM, ALDH1A1, ALDH2, ALDH7A1, ALG1, ALG6, ALG8, ALK, ALMS1, ALOX12B, ALOX5, ALPL, ALS2, AMACR, AMH, AMHR2, AMPD1, ANG, ANGPT2, ANGPTL4,
ANKH, ANKK1, ANO5, ANOS1, ANXA1, ANXA10, ANXA2, ANXA3, ANXA5, APC, APCS, APEX1, APLN, APOA1, APOA2, APOA5, APOB, APOC1, APOC2, APOC3, APOE, APOH, APP, APPL1, APTX,
AQP2, AQP4, AR, ARFGEF2, ARHGAP4, ARHGDIA, ARHGEF9, ARID1A, ARMS2, ARNT, ARRB1, ARRB2, ARSB, ARSL, ARX, ASAP3, ASCL1, ASL, ASNS, ASPA, ASPM, ASS1, ASXL1, ATF3, ATG16L2,
ATG5, ATL1, ATM, ATN1, ATOX1, ATP13A2, ATP1A2, ATP1A3, ATP2C1, ATP6V1B1, ATP7A, ATP7B, ATR, ATRIP, ATRX, ATXN1, ATXN2, ATXN3, AURKA, AURKB, AURKC, AVP, AVPR1A, AVPR2, AXL,
B2M, B3GAT1, B3GLCT, BAALC, BACE1, BAD, BAG3, BAG4, BATF2, BAX, BCAR1, BCAR4, BCCIP, BCKDHA, BCKDHB, BCL2, BCL2L1, BCL2L10, BCL2L11, BCL2L12, BCL6, BCOR, BCR, BCS1L, BDKRB2,
BDNF, BECN1, BEST1, BGN, BIK, BIN1, BIRC3, BIRC5, BIRC7, BMI1, BMP2, BMP4, BMP7, BMPR1A, BMPR2, BMX, BNIP3, BOLA3, BPI, BPIFA1, BRAF, BRAP, BRCA1, BRCA2, BRIP1,
BRMS1, BSCL2, BSG, BTBD7, BTG1, BTK, C19orf12, C3, C4A, C4B, C4BPA, C5, C9orf72, CA1, CA2, CA9, CACNA1A, CACNA1C, CACNA1F, CACNA2D3, CADM1, CALCA, CALR, CAMK4, CAP1,
CAPN10, CAPN2, CAPN3, CAPNS1, CASP14, CASP3, CASR, CAT, CATSPER2, CAV1, CAV3, CBFB, CBL, CBLB, CBS, CBX3, CCDC86, CCHCR1, CCKAR, CCKBR, CCL11, CCL17, CCL18, CCL19, CCL2,
CCL21, CCL22, CCL23, CCL26, CCL3, CCL3L1, CCL5, CCM2, CCN2, CCN4, CCNA1, CCNB1, CCNB3, CCND1, CCND3, CCNE1, CCNG2, CCR2, CCR4, CCR5, CCR6, CCR7, CD14, CD151, CD19,
CD1A, CD1E, CD2, CD209, CD22, CD24, CD27, CD274, CD276, CD28, CD33, CD34, CD36, CD38, CD4, CD40, CD40LG, CD44, CD46, CD5, CD52, CD55, CD58, CD63, CD68,
CD69, CD7, CD70, CD72, CD74, CD79B, CD80, CD82, CD86, CD8A, CD99, CDC6, CDC7, CDH1, CDH13, CDH2, CDH3, CDH5, CDK2, CDK4, CDK5, CDK6, CDKAL1, CDKL5, CDKN1A,
CDKN1B, CDKN1C, CDKN2A, CDKN2C, CDKN2D, CDO1, CDX2, CEACAM1, CEACAM5, CEBPA, CEBPB, CEBPG, CEMIP, CENPA, CENPH, CER1, CERK, CERS6, CERT1, CETP, CFH, CFHR5, CFI, CFLAR, CFTR,
CHAF1B, CHAT, CHD5, CHD7, CHEK1, CHEK2, CHFR, CHGA, CHI3L1, CHM, CHN1, CHRM3, CHRNA3, CHRNA4, CHRNA7, CHRNE, CHST14, CIAPIN1, CIC, CIITA, CIP2A, CITED2, CKAP2, CKAP4, CKM,
CKS1B, CLCN1, CLCN7, CLDN16, CLDN3, CLLU1, CLN3, CLOCK, CLRN1, CNBP, CNDP2, CNGB3, CNNM4, CNR1, CNR2, COL10A1, COL11A1, COL11A2, COL17A1, COL18A1, COL1A1, COL1A2, COL2A1, COL3A1, COL4A1,
COL4A3, COL4A4, COL4A5, COL5A1, COL5A2, COL6A1, COL6A2, COL6A3, COL7A1, COLQ, COMMD1, COMP, COMT, COPS5, CORO1A, COX15, CPS1, CPT2, CR1, CRB1, CRBN, CREB1, CREBBP, CRH, CRHBP,
CRHR1, CRLF2, CRMP1, CRP, CRTAP, CRTC1, CRTC2, CRYAA, CRYAB, CRYBB2, CSF1, CSF2, CSH1, CSMD1, CSNK2A1, CSPG4, CST3, CSTB, CTAG1B, CTAG2, CTDSPL, CTH, CTHRC1, CTLA4, CTNNA1,
CTNNB1, CTNND1, CTNND2, CTSA, CTSB, CTSD, CTSS, CTTN, CUL4B, CUX1, CX3CL1, CX3CR1, CXCL10, CXCL12, CXCL13, CXCL16, CXCL8, CXCL9, CXCR3, CXCR4, CXCR6, CYB5R3, CYBB, CYCS, CYLD,
CYP11B2, CYP17A1, CYP1A1, CYP1A2, CYP1B1, CYP21A2, CYP24A1, CYP26B1, CYP27A1, CYP27B1, CYP2A6, CYP2C19, CYP2C8, CYP2C9, CYP2D6, CYP2E1, CYP3A4, CYP3A5, CYP4A11, CYP4F2, CYP7B1, DAB2IP, DACH1, DAG1, DAO,
DAOA, DAP, DAP3, DAPK1, DAXX, DBH, DBI, DBT, DCAF17, DCLK1, DCLRE1C, DCN, DCPH1, DCX, DDB1, DDC, DDX3X, DEF6, DEFA1, DEFA3, DEFB1, DEFB4A, DEK, DELEC1, DES,
DGKE, DHCR7, DHFR, DHODH, DICER1, DKC1, DKK1, DKK3, DKK4, DLC1, DLD, DLK1, DLL1, DLL4, DLX3, DLX5, DMAP1, DMBT1, DMD, DMP1, DMPK, DNAJB6, DNM2, DNMT1, DNMT3B,
DOCK8, DOK7, DPAGT1, DPP4, DPYD, DPYS, DPYSL5, DRD1, DRD2, DRD3, DRD4, DSC3, DSPP, DST, DTL, DTNBP1, DUOX2, DUSP23, DUSP4, DYM, DYNC1H1, DYRK1A, DYSF, E2F1, E2F4,
E2F5, EARS2, EBAG9, ECE1, ECEL1, ECM1, EDA, EDN1, EDN3, EDNRA, EDNRB, EFNA1, EFNA4, EFNB1, EFTUD2, EGF, EGFL7, EGFR, EGR2, EI24, EIF2AK3, EIF2B4, EIF2B5, EIF4A3, EIF4E,
EIF4EBP1, EIF4G1, EIF5A2, ELAVL1, ELF1, EMD, EMP1, EMSY, EMX2, ENG, ENO2, ENPP2, ENTPD1, EP300, EPAS1, EPCAM, EPHA10, EPHA2, EPHA7, EPHB4, EPHB6, EPO, EPOR, ERBB2, ERBB3,
ERBB4, ERCC1, ERCC2, ERCC4, ERCC6, ERCC8, ERG, ERVK-18, ESR1, ESR2, ESRRA, ETS2, ETV1, EVC2, EWSR1, EXOC6B, EXOSC10, EXOSC3, EXPH5, EYA1, EZH2, EZR, F10, F11R, F12,
F2, F2R, F2RL1, F3, F5, F8, FA2H, FABP2, FABP3, FABP4, FABP5, FABP7, FADD, FADS2, FANCB, FANCC, FAP, FAS, FASLG, FASN, FBN1, FCER2, FCGBP, FCGR1A, FCGR2A,
FCGR2B, FCGR3A, FCGR3B, FCGRT, FCN1, FCN2, FCRL1, FCRL2, FCRL3, FCRL4, FCRL5, FDFT1, FER1L4, FERMT1, FERMT2, FERMT3, FGA, FGB, FGD1, FGF1, FGF2, FGF21, FGF23, FGF7, FGF8,
FGFR1, FGFR2, FGFR3, FGFR4, FGG, FH, FHIT, FHL1, FIG4, FIP1L1, FKBP1A, FKBP5, FKRP, FLCN, FLG, FLI1, FLNA, FLT1, FLT3, FLT3LG, FLT4, FMO3, FMR1, FN1, FNDC5,
FOLR1, FOXA1, FOXC1, FOXC2, FOXE3, FOXL2, FOXM1, FOXO1, FOXO3, FOXP1, FOXP3, FPR2, FRAS1, FREM1, FRZB, FSCN1, FSHB, FSHR, FST, FTL, FTO, FUS, FUT3, FXN, FYB1,
FYN, FZD1, FZD3, FZD4, G6PC3, G6PD, GAA, GABRA2, GABRG3, GAD1, GAD2, GADD45B, GALC, GALNT3, GALNT9, GAN, GART, GATA1, GATA2, GATA3, GATA4, GATA5, GATAD2B, GBA1, GC,
GCG, GCH1, GCK, GCLC, GDAP1, GDF15, GDF2, GDF5, GDF9, GFAP, GFER, GGCT, GGH, GGPS1, GH1, GHR, GHRHR, GHRL, GIMAP5, GJA1, GJA5, GJA8, GJB1, GJB2, GJB6,
GJC2, GLA, GLI1, GLI2, GLI3, GLP1R, GLUL, GMNN, GNA11, GNAS, GNAT2, GNB3, GNE, GNPTAB, GNRH1, GNRH2, GNRHR, GOT1, GP1BA, GPC3, GPD1, GPI, GPIHBP1, GPR143, GPT,
GPT2, GPX1, GPX3, GRHL2, GRIA1, GRIA2, GRIA4, GRIK2, GRIK3, GRK2, GRM3, GRN, GRP, GSK3A, GSK3B, GSN, GSTM1, GSTM3, GSTP1, GSTT1, GUCY2D, GYG1, GYPC, GZMB, H2AX,
HABP2, HADH, HADHA, HADHB, HAMP, HARS1, HBA1, HBA2, HBB, HBG2, HBM, HBP1, HCRT, HDAC4, HEXA, HEXB, HFE, HGF, HHAT, HIC1, HIF1A, HIF3A, HILPDA, HINT1, HLA-A,
HLA-B, HLA-C, HLA-DMA, HLA-DMB, HLA-DPB1, HLA-DQA1, HLA-DQB1, HLA-DRB1, HLA-E, HLA-G, HLF, HMGA1, HMGA2, HMGB1, HMMR, HMOX1, HNF1A, HNF1B, HNF4A, HNRNPAB, HOXA1, HOXA7, HOXA@, HOXB13, HOXB9,
HOXD13, HP, HPGD, HPRT1, HPSE, HR, HRAS, HSD11B1, HSD11B2, HSD17B10, HSD17B2, HSD17B3, HSD17B6, HSF1, HSP90AA1, HSP90B1, HSPA1A, HSPA1B, HSPA1L, HSPA4, HSPA5, HSPB1, HSPD1, HTR1A, HTR2A,
HTR2C, HTR3A, HTRA1, HTT, HUNK, HYCC1, ICAM1, ICAM2, ICAM3, ICOS, ID1, ID2, ID3, ID4, IDE, IDH1, IDH2, IDO1, IDUA, IER3IP1, IFIH1, IFITM3, IFNA1, IFNA2, IFNAR1,
IFNB1, IFNG, IFNGR1, IFNGR2, IFNL3, IGES, IGF1, IGF1R, IGF2, IGF2BP3, IGF2R, IGFALS, IGFBP1, IGFBP3, IGFBP7, IGH, IGHMBP2, IGLV@, IKBKG, IKZF1, IKZF2, IL10, IL11RA, IL12A, IL12B,
IL12RB1, IL12RB2, IL13, IL15, IL16, IL17A, IL17F, IL18, IL1A, IL1B, IL1R1, IL1R2, IL1RN, IL2, IL21, IL22, IL23A, IL23R, IL25, IL2RA, IL31, IL33, IL33R, IL36RN, IL4,
IL4R, IL6, IL6ST, IL7, IL7R, ILK, IMPDH1, IMPDH2, INA, INHA, INHBA, INHBB, INHBC, INPP5D, INS, INSL3, INSR, IPO8, IRF1, IRF3, IRF4, IRF5, IRF6, IRGM, ITGA2,
ITGA4, ITGA5, ITGA6, ITGAL, ITGAM, ITGAV, ITGB1, ITGB2, ITGB3, ITGB4, ITGB6, ITIH5, ITPA, ITPR1, IVD, JAG1, JAK2, JAK3, JPH3, JUN, JUNB, KAT2B, KAT8, KCNA1, KCNC3,
KCNE1, KCNE2, KCNH2, KCNJ11, KCNJ2, KCNJ5, KCNMB1, KCNQ1, KCNQ2, KCNQ3, KCNV2, KCTD13, KDM5C, KDR, KIF11, KIF2C, KIF6, KIF7, KIR2DL3, KIR2DS1, KIR3DL1, KIR3DL2, KISS1, KISS1R, KIT,
KITLG, KL, KLF1, KLF10, KLF6, KLK13, KLK3, KLK6, KLK7, KLK8, KMT2A, KMT5A, KRAS, KRIT1, KRT10, KRT14, KRT17, KRT18, KRT19, KRT20, KRT5, KRT7, KRT8, KRT85, L1CAM,
LAMA2, LAMB2, LAMP1, LAMP2, LAMTOR5, LARGE1, LBP, LCK, LCN2, LDHB, LDHC, LDHD, LDLR, LDLRAP1, LDOC1, LECT2, LEF1, LEP, LEPQTL1, LEPR, LGALS1, LGALS2, LGALS3, LGALS3BP, LGI1,
LGMN, LGR5, LHX3, LIG4, LILRB1, LIMA1, LIN7B, LIPH, LMNA, LMNB1, LMX1B, LOC643387, LORICRIN, LPA, LPAR6, LPCAT1, LPL, LRBA, LRFN5, LRG1, LRP1, LRP4, LRP5, LRP6, LRRK2,
LTA, LTA4H, LTBP1, LTBP2, LTC4S, LUM, LYN, LYPD3, LZTFL1, LZTS1, MACC1, MAD2L1, MAGEA3, MAL, MALT1, MAML2, MAOA, MAP1LC3A, MAP2K1, MAP2K2, MAP3K12, MAPK1, MAPK14, MAPK3, MAPK7,
MAPK8, MAPK9, MAPT, MARCHF7, MASP2, MBD2, MBD5, MBL2, MBTPS2, MC1R, MC2R, MC4R, MCCC1, MCL1, MCM2, MCM7, MDK, MDM2, MECOM, MECP2, MED19, MEF2D, MEFV, MEG3, MEN1,
MET, MFGE8, MFN2, MGAT5, MGMT, MIA, MIA3, MICA, MIF, MIR1-1, MIR100, MIR106B, MIR10B, MIR124-1, MIR126, MIR133A1, MIR133B, MIR137, MIR141, MIR143, MIR146A, MIR148A, MIR149, MIR155, MIR15A,
MIR16-1, MIR17HG, MIR181B1, MIR182, MIR183, MIR190A, MIR191, MIR192, MIR193B, MIR195, MIR196B, MIR200A, MIR203A, MIR205, MIR206, MIR21, MIR210, MIR214, MIR22, MIR224, MIR26B, MIR29A, MIR301A, MIR30C1, MIR335,
MIR34A, MIR363, MIR375, MIR423, MIR486-1, MIR499A, MIR502, MIR504, MIR708, MIR9-1, MIR9-2, MIR9-3, MIR92A1, MIR93, MIRLET7A3, MIRLET7G, MIRLET7I, MKI67, MLC1, MLH1, MME, MMP1, MMP10, MMP12, MMP13,
MMP14, MMP2, MMP28, MMP3, MMP7, MMP8, MMP9, MMS19, MN1, MNX1, MOG, MPG, MPL, MPO, MPV17, MPZ, MRX82, MS4A1, MSH2, MSH6, MSI1, MSLN, MST1R, MSTN, MT-ATP6,
MT-ND1, MT-ND3, MT-ND4, MT-ND5, MT-ND6, MT-TE, MT-TK, MT-TL1, MT-TM, MT-TS1, MT-TV, MTA1, MTA2, MTDH, MTFMT, MTHFR, MTOR, MTRFR, MTTP, MUC1, MUC16, MUC4, MUTYH, MVP, MX1,
MYBL2, MYBPC3, MYC, MYCN, MYD88, MYH11, MYH7, MYH8, MYH9, MYOC, MYOD1, MYOF, MYOT, MYPN, MYT1L, NAGLU, NAIP, NAMPT, NANOG, NAT2, NBN, NCAM1, NCF1, NCOA2, NCOR1,
NCR1, NCR2, NCR3, NDC80, NDP, NDRG1, NDRG2, NDUFA13, NDUFAF2, NDUFS1, NDUFS2, NDUFS3, NDUFV1, NEB, NEDD9, NEFL, NELL1, NES, NET1, NEU1, NEWENTRY, NEXMIF, NF1, NF2, NFE2L2,
NFIA, NFKB1, NFKBIA, NFYC, NGF, NGFR, NHEJ1, NHERF1, NHLRC1, NHS, NINL, NIPBL, NKX2-1, NKX2-5, NLRP12, NLRP3, NLRP5, NME1, NMU, NOD2, NOP14, NOS1, NOS1AP, NOS2, NOS3,
NOTCH1, NOTCH2, NOTCH3, NOTCH4, NOX4, NPC1, NPC2, NPHP1, NPHP3, NPHS1, NPHS2, NPM1, NPPA, NPPB, NPPC, NPR3, NPSR1, NPY, NQO1, NR0B1, NR1H2, NR1H3, NR1I2, NR3C1, NR3C2,
NR5A1, NRAS, NRBP1, NRG1, NRIP1, NRL, NRP1, NSUN2, NT5E, NTN1, NTRK1, NTRK2, NUCLEOLIN, NUP214, NUP85, NUPR1, OAS1, OAS2, OAS3, OAZ2, OCA2, OCRL, ODC1, OGG1, OLR1,
OPA1, OPA3, OPRM1, OR51E1, ORAI1, OSTM1, OTC, OTSC7, OXT, OXTR, P2RX1, P2RX7, P2RY12, PACRG, PADI4, PAH, PAK1, PAK3, PALB2, PALLD, PANK2, PAPPA, PAPPA2, PAPSS2, PARD3,
PARK7, PARP1, PAX2, PAX3, PAX6, PAX7, PAX8, PAX9, PBK, PCA3, PCDH17, PCDH19, PCNA, PCSK9, PDCD1, PDCD10, PDCD2, PDCD4, PDCD5, PDE6B, PDE7B, PDGFB, PDGFRA, PDGFRB, PDHA1,
PDHB, PDLIM4, PDPN, PDX1, PEA15, PEAK1, PEBP1, PENK, PES1, PEX1, PEX11B, PEX12, PEX14, PEX16, PEX26, PEX7, PF4, PGC, PGF, PGK1, PGPEP1, PGR, PGRMC1, PHB1, PHEX,
PHF8, PHKG2, PHOX2B, PHYH, PICALM, PIGA, PIGO, PIGV, PIK3CA, PIK3CD, PIK3CG, PIK3R1, PIM1, PIN1, PINK1, PIP4K2A, PIP4P1, PITX2, PIWIL1, PKD1, PKLR, PKM, PKP3, PLA2G2A, PLA2G6,
PLA2G7, PLAC1, PLAGL1, PLAU, PLAUR, PLCB1, PLCG1, PLD2, PLK1, PLP1, PLS3, PMF1, PML, PMM2, PMP22, PMS2, PNKD, PNMA2, PNPLA2, PNPLA3, POLE, POLG, POLH, POLR3A, POMGNT1,
POMT2, PON1, POR, POU1F1, POU5F1, PPARA, PPARD, PPARG, PPIA, PPM1D, PPOX, PPP1R9B, PPP6C, PPT1, PRAME, PRDM1, PRDX3, PRDX4, PREP, PRF1, PRKAR1A, PRKDC, PRKN, PRL, PRNP,
PROC, PROCR, PROK1, PROKR1, PROKR2, PROM1, PROS1, PROX1, PRPF31, PRPH2, PRRT2, PRSS1, PRX, PSCA, PSEN1, PSEN2, PSIP1, PSMB10, PSMB9, PSMD4, PSME3, PTCH1, PTEN, PTGDR2, PTGDS,
PTGR2, PTGS1, PTGS2, PTH, PTHLH, PTK2, PTMA, PTN, PTOV1, PTP4A3, PTPN1, PTPN11, PTPN22, PTPN3, PTPRO, PTS, PTTG1, PTX3, PUF60, PVR, PXN, PYCR1, PYGL, PYY, RAB25,
RAC1, RAD21, RAD51, RAD51D, RAD52, RAF1, RAG1, RAG2, RAI1, RAN, RANGRF, RARA, RARB, RASA1, RASSF1, RASSF10, RB1, RB1CC1, RBM4, RBP4, RBX1, RD3, RDH5, RDX, RECK,
RECQL4, REG1B, REG4, REL, RELA, RELB, REST, RET, RETN, RFXANK, RGS2, RGS4, RHCE, RHD, RHNO1, RHO, RHOA, RHOD, RICTOR, RIN2, RING1, RLBP1, RNASE3, RNASEL, RNASET2,
RNF14, RNF213, RNU4ATAC, ROBO3, ROR1, ROR2, ROS1, RP1, RP1L1, RP2, RPE65, RPGR, RPGRIP1L, RPN2, RPS27, RPS6KA3, RPS6KB1, RPTOR, RRM1, RRM2, RRM2B, RS1, RSF1, RTEL1, RTL10,
RTN4R, RUNX1, RUNX2, RUNX3, RUVBL1, RUVBL2, RXFP2, RXRG, RYBP, RYR1, RYR2, S100A10, S100A2, S100A4, S100A7, S100A8, S100A9, S100B, S1PR1, SAA1, SACS, SALL4, SATB2, SBDS, SCAF11,
SCARA3, SCARB2, SCD, SCGB2A2, SCGB3A1, SCN1A, SCN2A, SCN4A, SCN5A, SCN8A, SCN9A, SCNN1A, SCNN1B, SCRIB, SCUBE1, SDC1, SDC2, SDC4, SDF2, SDF4, SDHB, SDHC, SDHD, SELE, SELENBP1,
SELENON, SELL, SELP, SEMA3C, SEPTIN9, SERAC1, SERPINA1, SERPINA3, SERPINA5, SERPINB13, SERPINB2, SERPINB5, SERPINB9, SERPINC1, SERPINE1, SERPING1, SERPINH1, SESN2, SET, SETBP1, SETD7, SF3B1, SFN, SFRP1, SFRP2,
SFRP5, SFTPA1, SFTPB, SGCE, SGCG, SGSH, SHANK3, SHBG, SHH, SHOX, SI, SIL1, SIM2, SIRT1, SIRT3, SIRT6, SIX1, SKI, SKP2, SLAMF1, SLC10A2, SLC11A1, SLC12A1, SLC13A5, SLC16A1,
SLC16A2, SLC19A2, SLC19A3, SLC1A3, SLC22A1, SLC22A12, SLC22A17, SLC22A2, SLC25A13, SLC25A15, SLC25A19, SLC25A20, SLC25A4, SLC26A2, SLC26A3, SLC27A4, SLC28A1, SLC28A3, SLC29A1, SLC2A1, SLC2A2, SLC2A4, SLC30A1, SLC30A4, SLC30A6,
SLC30A8, SLC39A13, SLC39A4, SLC3A2, SLC40A1, SLC45A2, SLC46A1, SLC4A1, SLC4A2, SLC4A4, SLC52A1, SLC52A2, SLC52A3, SLC5A1, SLC6A2, SLC6A3, SLC6A4, SLC6A8, SLC7A11, SLC7A9, SLC9A6, SLCO1B1, SLCO1B3, SLIT2, SLURP1,
SMAD2, SMAD3, SMAD4, SMAD7, SMARCAL1, SMARCB1, SMC1A, SMN1, SMN2, SNAI1, SNAI2, SNCA, SNCG, SND1, SNORD115-1, SNW1, SOCS1, SOCS3, SOCS4, SOCS7, SOD1, SOD2, SORL1, SOS1, SOX11,
SOX2, SOX3, SOX4, SOX7, SOX9, SP3, SPAG9, SPARC, SPAST, SPDEF, SPG11, SPG38, SPHK2, SPINK1, SPINK5, SPINK7, SPINT2, SPOP, SPP1, SPR, SPRED1, SPRY2, SQSTM1, SRA1, SRC,
SRD5A1, SRD5A2, SRD5A3, SREBF1, SREBF2, SRI, SRSF2, SRY, SSTR1, SSTR2, SSTR3, SSTR5, SSX1, SSX4, STAR, STAT1, STAT3, STAT4, STAT5A, STAT5B, STAT6, STK11, STMN1, STOML2, STS,
STUB1, STX11, STX1A, STXBP1, STXBP2, STYK1, SULF1, SULT4A1, SUMF1, SUPT7L, SURF1, SV2A, SYNJ1, TAAR6, TAC3, TACO1, TACR1, TADA3, TALDO1, TAP1, TAP2, TAPBP, TARDBP, TBP, TBX1,
TBX5, TBXT, TCF3, TCF4, TCF7, TCF7L2, TCL1A, TCOF1, TEK, TEKT2, TEP1, TERC, TERT, TET2, TEX101, TFAM, TFAP2B, TFAP2E, TFE3, TFEB, TFG, TFPI, TFPI2, TFRC, TG,
TGFB1, TGFB2, TGFB3, TGFBI, TGFBR1, TGFBR2, TH, THAP1, THBD, THBS1, THPO, THRB, THY1, TIAM1, TIMP1, TIMP2, TIMP3, TIPE2, TK1, TK2, TKTL1, TLL1, TLR1, TLR10, TLR2,
TLR3, TLR4, TLR5, TLR7, TLR8, TLR9, TLX3, TMC6, TMC8, TMPRSS2, TNC, TNF, TNFAIP3, TNFRSF10A, TNFRSF10B, TNFRSF11A, TNFRSF11B, TNFRSF12A, TNFRSF13B, TNFRSF13C, TNFRSF14, TNFRSF1A, TNFRSF1B, TNFRSF6B, TNFRSF8,
TNFRSF9, TNFSF10, TNFSF11, TNFSF12, TNFSF13, TNFSF13B, TNFSF4, TNFSF9, TNNI3, TNNT2, TOMM40, TOP1, TOP2A, TOR1A, TP53, TP63, TP73, TPD52, TPH1, TPH2, TPI1, TPK1, TPM2, TPM3, TPMT,
TPO, TPP1, TRAF1, TRAF2, TRAF6, TREM1, TREX1, TRG, TRIM21, TRIM28, TRIM37, TRIM5, TRIM63, TRPC6, TRPM8, TRPS1, TRPV1, TRPV4, TSC1, TSC2, TSC22D3, TSHR, TSHZ2, TSHZ3, TSPAN1,
TSPY1, TTC3, TTF1, TTR, TUBA1A, TUBB3, TUBB4A, TWIST1, TWNK, TXNRD1, TYK2, TYMP, TYMS, TYR, TYRP1, UBE2I, UBE3A, UBR1, UCHL1, UCP2, UCP3, UGT1A1, ULK1, UMOD, UNG,
UPB1, UPF3B, USB1, USP22, USP8, USP9X, UTS2R, VAPB, VARS2, VASH1, VCAM1, VCAN, VCP, VDR, VEGFA, VEGFC, VEGFD, VENTX, VHL, VIM, VKORC1, VMP1, VPS13B, VPS33B, VTCN1,
VWA5A, VWF, WAS, WASHC5, WASL, WDR35, WFDC2, WFS1, WNK1, WNT10A, WNT2, WNT2B, WNT3, WNT4, WRN, WT1, WWOX, XAF1, XIAP, XIRP1, XK, XPA, XPC, XPO1, XRCC1,
XRCC2, XRCC3, XRCC4, YAP1, YWHAE, ZAP70, ZBTB24, ZBTB7A, ZEB1, ZEB2, ZFP57, ZNF469, ZNF804A
